CNGB3
Homo sapiens, Harmonizome dataset Pathway Commons Protein-Protein Interactions

cyclic nucleotide gated channel beta 3. This gene encodes the beta subunit of a cyclic nucleotide-gated ion channel. The encoded beta subunit appears to play a role in modulation of channel function in cone photoreceptors. This heterotetrameric channel is necessary for sensory transduction, and mutations in this gene have been associated with achromatopsia 3, progressive cone dystrophy, and juvenile macular degeneration, also known as Stargardt Disease. [provided by RefSeq, Feb 2010] (NCBI Entrez Gene Database, 54714)

Link: http://www.ncbi.nlm.nih.gov/gene/54714
Set type: interacting protein
Association: protein-protein associations from low-throughput or high-throughput protein-protein interaction data
Measurement: association by data aggregation

Genes (21):
- PRKCD (protein kinase C delta)
- FKBP1A (FKBP prolyl isomerase 1A)
- PRKCA (protein kinase C alpha)
- PPP3CB (protein phosphatase 3 catalytic subunit beta)
- NFATC3 (nuclear factor of activated T cells 3)
- MAPK3 (mitogen-activated protein kinase 3)
- GNAT2 (G protein subunit alpha transducin 2)
- PDE6H (phosphodiesterase 6H)
- MAPK1 (mitogen-activated protein kinase 1)
- RASGRP2 (RAS guanyl releasing protein 2)
- PTK2B (protein tyrosine kinase 2 beta)
- SPHK1 (sphingosine kinase 1)
- PDE6C (phosphodiesterase 6C)
- PRKCG (protein kinase C gamma)
- NFATC2 (nuclear factor of activated T cells 2)
- PTK2 (protein tyrosine kinase 2)
- NOS3 (nitric oxide synthase 3)
- CALM1 (calmodulin 1)
- CAMK2A (calcium/calmodulin dependent protein kinase II alpha)
- PRKCB (protein kinase C beta)
- CSNK1A1 (casein kinase 1 alpha 1)
